H3C6 (Homo sapiens): relations recorded in curated interaction databases (part 1 of 2)

H3C6 interacts with A2M (IntAct) [PMID 32814053]; ACE2 (BioGRID) [PMID 36057605]; ACIN1 (BioGRID) [PMID 26527279]; ACO2 (BioGRID) [PMID 27684187]; ACTBL2 (IntAct/BioGRID) [PMID 29568061]; ACTG1 (BioGRID) [PMID 26527279]; ACTL6A (BioGRID) [PMID 26527279, 36089195]; ACTR5 (IntAct) [PMID 29643506]; ADNP (IntAct/BioGRID) [PMID 29568061, 34079125, 36089195]; ADNP2 (BioGRID) [PMID 36089195]; ADSS2 (BioGRID) [PMID 27684187]; AFF4 (IntAct/BioGRID) [PMID 29568061, 36089195]; AHCTF1 (BioGRID) [PMID 34079125, 36089195]; AHSG (IntAct/BioGRID) [PMID 29568061]; AIMP2 (IntAct) [PMID 27107014]; AIRE (IntAct/BioGRID) [PMID 18292755]; AKAP5 (IntAct/BioGRID) [PMID 26496610]; AKT2 (BioGRID) [PMID 22158034]; ANAPC1 (IntAct/BioGRID) [PMID 29568061]; ANAPC11 (BioGRID) [PMID 32076268]; ANAPC16 (IntAct/BioGRID) [PMID 29568061]; ANAPC5 (IntAct/BioGRID) [PMID 29568061]; ANAPC7 (BioGRID) [PMID 36089195]; ANK3 (BioGRID) [PMID 34079125]; ANKRD42 (IntAct/BioGRID) [PMID 29568061].
H3C6 interacts with ANLN (BioGRID) [PMID 36089195]; ANP32A (BioGRID) [PMID 15100215, 15136563]; ANP32B (IntAct/BioGRID) [PMID 18039846, 29568061]; ANP32E (IntAct/BioGRID) [PMID 24463511, 29568061]; AP2B1 (BioGRID) [PMID 34079125]; APEX1 (BioGRID) [PMID 36089195]; API5 (IntAct/BioGRID) [PMID 29568061]; APLF (BioGRID) [PMID 33961781]; AQR (IntAct/BioGRID) [PMID 29568061]; ARHGAP11A (IntAct/BioGRID) [PMID 25281560, 36089195]; ARID2 (IntAct/BioGRID) [PMID 26527279, 29568061, 36089195]; ARID3A (IntAct/BioGRID) [PMID 29568061, 36089195]; ARID3B (BioGRID) [PMID 36089195]; ARID4A (BioGRID) [PMID 36089195]; ARID4B (IntAct/BioGRID) [PMID 29568061]; ASF1A (BIND/IntAct/DIP/BioGRID/HPRD) [PMID 10759893, 14718166, 15664198, 18971269, 19410544, 19498464 and 13 more]; ASF1B (BIND/IntAct/DIP/BioGRID/HPRD) [PMID 12842904, 14718166, 15664198, 17353931, 19410544, 19498464 and 12 more]; ASH1L (BioGRID) [PMID 17923682, 21239497]; ASH2L (BioGRID) [PMID 16713563]; ASXL2 (BioGRID) [PMID 11742995, 27775714]; ATAD2 (IntAct/BioGRID) [PMID 25281560, 34079125, 36089195]; ATAD2B (BioGRID) [PMID 36089195]; ATAD5 (IntAct/BioGRID) [PMID 25281560, 29568061, 34079125, 36089195]; ATM (BioGRID) [PMID 20081839]; ATP5MG (BioGRID) [PMID 36089195].
H3C6 interacts with ATRX (IntAct/BioGRID) [PMID 21421568, 29568061, 33961781, 34079125, 36089195]; ATXN1 (IntAct/BioGRID) [PMID 23275563]; ATXN3 (IntAct) [PMID 32814053]; ATXN7 (IntAct) [PMID 15115762]; AURKA (BioGRID) [PMID 20596670]; AURKB (BioGRID/HPRD) [PMID 10949293, 11756469, 18477699, 21397507, 24571573, 34079125 and 1 more]; AURKC (BioGRID) [PMID 15316025]; BANF1 (IntAct/BioGRID) [PMID 16203725, 16622419, 25281560]; BAP1 (BioGRID) [PMID 36089195]; BARD1 (IntAct/BioGRID) [PMID 25281560, 25634209, 36089195]; BAZ1A (BioGRID) [PMID 25533843, 34079125, 36089195]; BAZ1B (IntAct/BioGRID) [PMID 23319141, 29568061, 34079125, 36089195]; BAZ2A (BioGRID) [PMID 34079125, 36089195]; BAZ2B (BioGRID) [PMID 36089195]; BBX (IntAct/BioGRID) [PMID 29568061, 36089195]; BCAP31 (BioGRID) [PMID 34079125]; BCAS3 (BioGRID) [PMID 17505058]; BCAS4 (BioGRID) [PMID 17505058]; BCCIP (IntAct/BioGRID) [PMID 29568061, 36089195]; BCLAF1 (BioGRID) [PMID 26527279]; BCORL1 (BioGRID) [PMID 36089195]; BIRC5 (BioGRID) [PMID 36089195]; BLM (IntAct/BioGRID) [PMID 29568061, 34079125, 36089195]; BMI1 (BioGRID) [PMID 26468281, 36089195]; BMS1 (BioGRID) [PMID 26527279].
H3C6 interacts with BOD1L1 (BioGRID) [PMID 36089195]; BOLA2 (BioGRID) [PMID 26527279]; BOLA2B (BioGRID) [PMID 26527279]; BOP1 (BioGRID) [PMID 36089195]; BORCS6 (BioGRID) [PMID 34079125]; BPTF (IntAct/BioGRID) [PMID 16728976, 29568061, 34079125, 36089195]; BRCA1 (BioGRID) [PMID 36089195]; BRD1 (IntAct/BioGRID) [PMID 25281560, 27142060, 36089195]; BRD2 (IntAct/BioGRID) [PMID 21179020, 25281560, 29568061, 34079125, 36089195]; BRD3 (IntAct/BioGRID) [PMID 25281560, 34079125, 36089195]; BRD4 (IntAct/BioGRID) [PMID 19766566, 29568061, 30554943, 32416067, 36089195]; BRD7 (IntAct/BioGRID) [PMID 12489984, 26527279, 29568061, 36089195]; BRD8 (IntAct) [PMID 24463511]; BRD9 (BioGRID) [PMID 36089195]; BRIP1 (BioGRID) [PMID 27399284, 36089195]; BRIX1 (IntAct/BioGRID) [PMID 29568061]; BRMS1L (IntAct/BioGRID) [PMID 29568061]; BRPF1 (BioGRID) [PMID 20400950, 36089195]; BTF3 (BioGRID) [PMID 33644029]; BUB3 (BioGRID) [PMID 26527279]; BUD31 (IntAct/BioGRID) [PMID 29568061, 36089195]; C17orf49 (IntAct/BioGRID) [PMID 29568061]; C1QBP (IntAct/BioGRID) [PMID 29568061, 33961781]; C1orf174 (IntAct/BioGRID) [PMID 29568061]; C5orf24 (BioGRID) [PMID 36089195].
H3C6 interacts with C7orf50 (IntAct/BioGRID) [PMID 29568061, 36089195]; C9orf78 (IntAct/BioGRID) [PMID 29568061, 36089195]; CABIN1 (IntAct/BioGRID) [PMID 24981860, 25281560, 33961781]; CACTIN (IntAct/BioGRID) [PMID 29568061, 36089195]; CALR (BioGRID) [PMID 36089195]; CAMK2A (IntAct/BioGRID) [PMID 31980649]; CAMSAP3 (BioGRID) [PMID 26527279]; CARM1 (BioGRID) [PMID 12498683, 15471871, 17043108, 22451921, 28844863]; CBX1 (IntAct/BioGRID/HPRD) [PMID 11242053, 11882902, 15100215, 15136563, 15960974, 16415788 and 5 more]; CBX2 (IntAct/DIP/BioGRID) [PMID 18927235, 25281560, 34079125, 36089195]; CBX3 (IntAct/BioGRID) [PMID 15136563, 16415788, 20011120, 20871592, 24576085, 24981860 and 4 more]; CBX4 (IntAct/DIP/BioGRID) [PMID 18927235, 36089195]; CBX5 (IntAct/BioGRID) [PMID 16415788, 16622419, 16687578, 19498464, 19783980, 20011120 and 10 more]; CBX6 (IntAct/DIP/BioGRID) [PMID 18927235]; CBX7 (IntAct/DIP/BioGRID) [PMID 16537902, 18927235]; CBX8 (IntAct/DIP/BioGRID) [PMID 18927235, 36089195]; CCAR1 (BioGRID) [PMID 26527279]; CCDC6 (BioGRID) [PMID 26496610]; CCDC71L (BioGRID) [PMID 36089195]; CCDC86 (BioGRID) [PMID 26527279, 36089195]; CCDC92 (IntAct) [PMID 27107014]; CCNF (BioGRID) [PMID 33729478]; CCNL1 (BioGRID) [PMID 36089195]; CD81 (BioGRID) [PMID 23463506]; CDAN1 (IntAct/BioGRID) [PMID 22407294, 24981860, 25281560].
H3C6 interacts with CDC16 (IntAct/BioGRID) [PMID 29568061]; CDC20 (BioGRID) [PMID 36520528]; CDC23 (IntAct/BioGRID) [PMID 29568061]; CDC27 (IntAct/BioGRID) [PMID 29568061, 36089195]; CDC45 (BioGRID) [PMID 20818375]; CDC73 (BioGRID) [PMID 22451921]; CDCA2 (IntAct/BioGRID) [PMID 25281560, 34079125, 36089195]; CDCA5 (IntAct/BioGRID) [PMID 25281560, 34079125]; CDCA8 (IntAct/BioGRID) [PMID 25281560, 34079125, 36089195]; CDH1 (BioGRID) [PMID 25468996, 29466696]; CDIN1 (IntAct/BioGRID) [PMID 25281560]; CDK8 (IntAct) [PMID 26496610]; CDK9 (BioGRID) [PMID 26209609]; CDYL (IntAct/BioGRID) [PMID 16415788, 19808672, 33097091, 34079125, 36089195]; CDYL2 (BioGRID) [PMID 33097091]; CENPA (BioGRID/HPRD) [PMID 15282608, 16622419]; CENPC (BioGRID) [PMID 34079125, 36089195]; CENPM (BioGRID) [PMID 25775162]; CENPT (BioGRID) [PMID 25775162]; CENPV (BioGRID) [PMID 36089195]; CENPW (BioGRID) [PMID 25775162]; CEP170P1 (IntAct) [PMID 26496610]; CETN2 (BioGRID) [PMID 33961781]; CFDP1 (IntAct/BioGRID) [PMID 29568061]; CHAF1A (BIND/IntAct/DIP/BioGRID/HPRD) [PMID 14718166, 15327775, 15664198, 16622419, 17081972, 19410544 and 16 more].
H3C6 interacts with CHAF1B (BIND/IntAct/DIP/BioGRID/HPRD) [PMID 14718166, 15664198, 16622419, 17081972, 19410544, 19410545 and 16 more]; CHAMP1 (IntAct/BioGRID) [PMID 29568061, 36089195]; CHD1 (BioGRID) [PMID 16372014, 34079125, 36089195]; CHD1L (BioGRID) [PMID 36089195]; CHD3 (IntAct/BioGRID) [PMID 11850410, 16728976, 25533843, 29020631, 29568061, 34079125 and 1 more]; CHD4 (BioGRID) [PMID 21278251, 24576085, 26527279, 31970415, 32251276, 32744500 and 1 more]; CHD5 (BioGRID) [PMID 36089195]; CHD6 (BioGRID) [PMID 36089195]; CHD7 (BioGRID) [PMID 34079125, 36089195]; CHD8 (IntAct/BioGRID) [PMID 29568061, 34079125, 36089195]; CHEK1 (BioGRID) [PMID 29760279]; CHERP (BioGRID) [PMID 26527279]; CHTOP (IntAct/BioGRID) [PMID 29568061]; CHUK (BioGRID) [PMID 35918322]; CIC (BioGRID) [PMID 36089195]; CIZ1 (BioGRID) [PMID 36089195]; CKAP4 (BioGRID) [PMID 26527279, 34079125]; CLPX (IntAct/BioGRID) [PMID 29568061]; CLTCL1 (BioGRID) [PMID 33961781]; CMAS (IntAct/BioGRID) [PMID 25281560, 29568061, 36089195]; CNBP (BioGRID) [PMID 26527279]; CNOT7 (IntAct) [PMID 24209620]; COPRS (IntAct/BioGRID) [PMID 18404153, 26527279]; COPS2 (BioGRID) [PMID 17339334]; CPVL (IntAct/BioGRID) [PMID 25281560].
H3C6 interacts with CREB1 (BioGRID) [PMID 12933667, 19279000]; CREBBP (BioGRID) [PMID 10097092, 11585930, 12566391, 12665567, 14720327, 15005629 and 7 more]; CRTC2 (BioGRID) [PMID 19279000]; CSN2 (BioGRID) [PMID 36089195]; CSNK2A1 (BioGRID) [PMID 36089195]; CSNK2A2 (BioGRID) [PMID 36089195]; CSNK2B (BioGRID) [PMID 36089195]; CSTB (BioGRID) [PMID 20075068, 26527279]; CSTF3 (IntAct/BioGRID) [PMID 29568061]; CTBP1 (IntAct) [PMID 31041561]; CTCF (IntAct/BioGRID) [PMID 29568061]; CTCFL (BioGRID) [PMID 17048991]; CTDSPL2 (BioGRID) [PMID 36089195]; CTNNB1 (BioGRID) [PMID 27684187]; CTNNBL1 (IntAct/BioGRID) [PMID 29568061]; CTR9 (BioGRID) [PMID 22451921]; CTSD (IntAct) [PMID 32814053]; CUL4A (BioGRID) [PMID 17041588]; CUL4B (BioGRID) [PMID 28225217]; CUX1 (IntAct/BioGRID) [PMID 29568061, 34079125, 36089195]; CWC15 (BioGRID) [PMID 26527279]; CWC27 (BioGRID) [PMID 36089195]; CWF19L1 (IntAct/BioGRID) [PMID 29568061]; CYP1B1 (BioGRID) [PMID 26944194]; DAP3 (BioGRID) [PMID 36089195].
H3C6 interacts with DAW1 (BioGRID) [PMID 24981860]; DAXX (IntAct/DIP/BioGRID) [PMID 23142979, 25275136, 28514442, 33961781]; DBN1 (BioGRID) [PMID 26527279]; DCAF1 (BioGRID) [PMID 22184063]; DCPS (BioGRID) [PMID 29478914]; DCUN1D5 (BioGRID) [PMID 36089195]; DDB1 (IntAct/BioGRID) [PMID 17041588, 31142837, 36089195]; DDB2 (IntAct/BioGRID) [PMID 28035050, 31142837]; DDX10 (IntAct/BioGRID) [PMID 29568061]; DDX18 (IntAct/BioGRID) [PMID 29568061]; DDX21 (BioGRID) [PMID 26527279]; DDX24 (IntAct/BioGRID) [PMID 29568061, 36089195]; DDX27 (IntAct/BioGRID) [PMID 29568061]; DDX31 (IntAct/BioGRID) [PMID 29568061, 36089195]; DDX52 (IntAct/BioGRID) [PMID 29568061]; DDX54 (IntAct/BioGRID) [PMID 29568061, 36089195]; DDX55 (BioGRID) [PMID 36089195]; DEK (IntAct/BioGRID) [PMID 12140263, 16696975, 29568061, 36089195]; DENND6A (BioGRID) [PMID 34079125]; DHCR7 (BioGRID) [PMID 36089195]; DHFR2 (BioGRID) [PMID 34079125]; DHX35 (IntAct/BioGRID) [PMID 29568061]; DHX37 (IntAct/BioGRID) [PMID 29568061, 36089195]; DHX38 (IntAct/BioGRID) [PMID 29568061]; DHX8 (BioGRID) [PMID 36089195].
H3C6 interacts with DIDO1 (IntAct/BioGRID) [PMID 29568061, 34581668, 36089195]; DLGAP5 (BioGRID) [PMID 36089195]; DMAP1 (IntAct/BioGRID) [PMID 24463511, 29568061, 36089195]; DNAJC11 (IntAct) [PMID 26496610]; DNAJC17 (IntAct/BioGRID) [PMID 29568061]; DNAJC8 (IntAct/BioGRID) [PMID 29568061]; DNAJC9 (IntAct/BioGRID) [PMID 19410544, 25281560, 26527279, 29568061, 32296183, 33957083 and 1 more]; DNM2 (IntAct) [PMID 32814053]; DNMT1 (IntAct/BioGRID) [PMID 26527279, 29568061, 32144273, 32884836, 34079125, 36089195]; DNMT3A (IntAct/BioGRID) [PMID 19834512, 20223770, 25281560, 26912663, 34079125, 36089195]; DNMT3B (BioGRID) [PMID 26912663]; DNTTIP1 (IntAct/BioGRID) [PMID 25281560, 36089195]; DNTTIP2 (BioGRID) [PMID 34079125, 36089195]; DPF2 (BioGRID) [PMID 27775714, 28533407, 29429572]; DPF3 (IntAct/BioGRID) [PMID 27402533]; DPP4 (BioGRID) [PMID 34709727]; DPY30 (BioGRID) [PMID 36089195]; DSP (BioGRID) [PMID 26527279]; DTX2 (BioGRID) [PMID 32937373]; DYNC1H1 (IntAct/BioGRID) [PMID 29568061]; DYRK1A (BioGRID) [PMID 10644696]; E2F7 (BioGRID) [PMID 26527279]; EBNA1BP2 (IntAct/BioGRID) [PMID 29568061, 34079125, 36089195]; EDF1 (IntAct/BioGRID) [PMID 25281560, 29568061]; EED (BioGRID) [PMID 17210640, 34079125, 36089195].
H3C6 interacts with EEF1A1 (BioGRID) [PMID 26527279]; EGFR (IntAct) [PMID 12577067]; EGLN1 (BioGRID) [PMID 19624289]; EHMT1 (IntAct/BioGRID) [PMID 20084102, 20118233, 29568061, 30102379, 33961781, 34079125 and 1 more]; EHMT2 (IntAct/BioGRID) [PMID 16185068, 20118233, 25420628, 29568061, 33961781, 34079125 and 1 more]; EID1 (BioGRID) [PMID 11964378]; EIF4B (BioGRID) [PMID 26527279]; EIF4G1 (BioGRID) [PMID 24248602]; ELF2 (IntAct/BioGRID) [PMID 25281560, 29568061, 36089195]; ELK4 (IntAct/BioGRID) [PMID 31980649]; ELOA (IntAct/BioGRID) [PMID 29568061, 36089195]; EMD (IntAct/BioGRID) [PMID 29568061]; EMG1 (IntAct/BioGRID) [PMID 29568061, 36089195]; EP300 (BioGRID) [PMID 8945521, 10545121, 11689448, 11691934, 11830591, 11884585 and 35 more]; EP400 (IntAct) [PMID 24463511]; EPC1 (IntAct) [PMID 24463511]; EPC2 (IntAct) [PMID 24463511]; ERCC6 (BioGRID) [PMID 11003660]; ERH (BioGRID) [PMID 26527279]; ESCO1 (BioGRID) [PMID 20331966]; ESCO2 (BioGRID) [PMID 30779731]; ESR1 (IntAct/BioGRID) [PMID 23403292, 31527615]; ESR2 (BioGRID) [PMID 29509190]; ESS2 (BioGRID) [PMID 36089195]; ETV6 (BioGRID) [PMID 31941781].
H3C6 interacts with EXOSC10 (IntAct/BioGRID) [PMID 29568061]; EXOSC2 (IntAct/BioGRID) [PMID 29568061, 36089195]; EXOSC9 (IntAct/BioGRID) [PMID 29568061]; EYA3 (BioGRID) [PMID 36089195]; EZH2 (BioGRID) [PMID 16224021, 16431907, 33479123, 34079125, 35013218, 36089195 and 1 more]; EZHIP (IntAct/BioGRID) [PMID 29568061]; FAM169A (BioGRID) [PMID 36089195]; FAM50A (IntAct/BioGRID) [PMID 29568061, 36089195]; FAN1 (IntAct) [PMID 26496610]; FANCD2 (BioGRID) [PMID 22828868, 29760279]; FANCI (BioGRID) [PMID 36089195]; FBLIM1 (IntAct/BioGRID) [PMID 25416956, 28514442, 33961781]; FBLN1 (IntAct/BioGRID) [PMID 29568061]; FBXO38 (BioGRID) [PMID 36089195]; FBXO44 (BioGRID) [PMID 33357448]; FEN1 (IntAct/BioGRID) [PMID 29568061, 36089195]; FGF14 (IntAct) [PMID 25416956]; FLI1 (BioGRID) [PMID 36089195]; FLNA (BioGRID) [PMID 26527279]; FLOT1 (IntAct/BioGRID) [PMID 25281560]; FLYWCH1 (BioGRID) [PMID 36089195]; FLYWCH2 (IntAct/BioGRID) [PMID 25281560]; FOLH1B (BioGRID) [PMID 34079125]; FOXA1 (BioGRID) [PMID 27926873]; FOXC1 (BioGRID) [PMID 36089195].
H3C6 interacts with FOXJ3 (BioGRID) [PMID 36089195]; FOXK2 (BioGRID) [PMID 36089195]; FOXP1 (BioGRID) [PMID 31941781]; FRG1 (IntAct/BioGRID) [PMID 29568061, 36089195]; FSBP (BioGRID) [PMID 36089195]; FSIP2 (BioGRID) [PMID 36089195]; FTSJ3 (IntAct/BioGRID) [PMID 29568061]; GABPA (BioGRID) [PMID 36089195]; GADD45GIP1 (BioGRID) [PMID 26527279]; GATA4 (BioGRID) [PMID 36089195]; GATAD1 (BioGRID) [PMID 36089195]; GATAD2A (IntAct/BioGRID) [PMID 16415179, 26527279, 29568061, 34079125, 36089195]; GATAD2B (IntAct/BioGRID) [PMID 16415179, 26527279, 29568061, 33961781, 36089195]; GCG (BioGRID) [PMID 30713523]; GINS3 (BioGRID) [PMID 33961781]; GLYR1 (IntAct/BioGRID) [PMID 26527279, 26912663, 29568061, 34079125, 36089195]; GNB2 (BioGRID) [PMID 33961781]; GNB4 (IntAct/BioGRID) [PMID 25281560]; GNL2 (IntAct/BioGRID) [PMID 29568061, 36089195]; GNL3 (IntAct/BioGRID) [PMID 29568061]; GNL3L (BioGRID) [PMID 36089195]; GPATCH4 (BioGRID) [PMID 34079125, 36089195]; GPKOW (BioGRID) [PMID 36089195]; GPX4 (BioGRID) [PMID 36089195]; GRB2 (IntAct/BioGRID) [PMID 12577067].
H3C6 interacts with GRIP1 (BioGRID) [PMID 15471871]; GRN (IntAct) [PMID 32814053]; GRPEL1 (IntAct/BioGRID) [PMID 29568061]; GRWD1 (BioGRID) [PMID 34933446]; GSK3B (IntAct/BioGRID) [PMID 30824926]; GSN (IntAct) [PMID 21179020]; GSTO1 (BioGRID) [PMID 19567704]; GTF2E1 (IntAct/BioGRID) [PMID 29568061, 36089195]; GTF2E2 (IntAct/BioGRID) [PMID 29568061]; GTF2F1 (IntAct/BioGRID) [PMID 29568061]; GTF2F2 (IntAct/BioGRID) [PMID 29568061, 36089195]; GTF2I (BioGRID) [PMID 26527279, 36089195]; GTF3C1 (IntAct/BioGRID) [PMID 29568061, 34079125, 36089195]; GTF3C2 (IntAct/BioGRID) [PMID 29568061, 33961781, 36089195]; GTF3C3 (IntAct/BioGRID) [PMID 29568061, 36089195]; GTF3C4 (IntAct/BioGRID) [PMID 29568061, 36089195]; GTF3C5 (IntAct/BioGRID) [PMID 29568061, 36089195]; GTPBP4 (IntAct/BioGRID) [PMID 29568061, 36089195]; H1-0 (IntAct/BioGRID) [PMID 29568061, 34079125]; H1-1 (IntAct/BioGRID) [PMID 16622419, 29568061, 29764937]; H1-10 (IntAct/BioGRID) [PMID 29568061]; H1-2 (BioGRID) [PMID 23319141, 26527279]; H1-4 (BioGRID) [PMID 23319141]; H1-5 (BioGRID) [PMID 23319141]; H1-6 (BioGRID) [PMID 33961781].
H3C6 interacts with H2AC1 (IntAct/BioGRID) [PMID 26527279, 27992841]; H2AC11 (IntAct/BioGRID) [PMID 23319141, 24463511, 24981860, 28514442, 33961781]; H2AC13 (IntAct/BioGRID) [PMID 23319141, 24463511, 24981860, 28514442, 33961781]; H2AC15 (IntAct/BioGRID) [PMID 23319141, 24463511, 24981860, 28514442, 33961781]; H2AC16 (IntAct/BioGRID) [PMID 23319141, 24463511, 24981860, 28514442, 33961781]; H2AC17 (IntAct/BioGRID) [PMID 23319141, 24463511, 24981860, 28514442, 33961781]; H2AC18 (IntAct/BioGRID) [PMID 25281560, 31759698]; H2AC19 (IntAct/BioGRID) [PMID 25281560, 31759698]; H2AC20 (BioGRID) [PMID 8598932, 16622419, 22467210, 24981860, 26527279]; H2AC21 (IntAct/BioGRID) [PMID 28514442, 33961781]; H2AC4 (IntAct/DIP/BioGRID) [PMID 20080577, 20498094, 21743476, 23415232, 27248496, 29643506 and 2 more]; H2AC7 (IntAct) [PMID 27992841]; H2AC8 (IntAct/DIP/BioGRID) [PMID 20080577, 20498094, 21743476, 23415232, 27248496, 29643506 and 2 more]; H2AX (BioGRID) [PMID 16622419, 20224553, 20587414, 23319141, 26095369, 29229926 and 1 more]; H2AZ1 (BIND/IntAct/BioGRID) [PMID 11101893, 16622419, 23415232, 24463511, 33961781, 34079125]; H2BC1 (IntAct) [PMID 27992841]; H2BC10 (IntAct) [PMID 15115762, 24463511, 27992841]; H2BC11 (IntAct/DIP/BioGRID) [PMID 20498094, 21743476, 29643506, 31142837, 33961781]; H2BC12 (IntAct) [PMID 31759698]; H2BC18 (BioGRID) [PMID 34079125]; H2BC21 (BioGRID) [PMID 26527279, 34786730]; H2BC26 (BioGRID) [PMID 16622419]; H2BC3 (BioGRID) [PMID 20080577, 25533843, 27248496, 35938192]; H2BC4 (IntAct) [PMID 15115762, 24463511, 27992841]; H2BC6 (IntAct) [PMID 15115762, 24463511, 27992841].
H3C6 interacts with H2BC7 (IntAct) [PMID 15115762, 24463511, 27992841]; H2BC8 (IntAct) [PMID 15115762, 24463511, 27992841]; H3-3A (BioGRID) [PMID 29568061]; H3-3B (BioGRID) [PMID 29568061]; H3-7 (IntAct/BioGRID) [PMID 28514442, 33961781]; H3C13 (BioGRID) [PMID 24981860]; H3C14 (BioGRID) [PMID 24981860]; H3C15 (BioGRID) [PMID 24981860]; H4C1 (IntAct/DIP/BioGRID) [PMID 8598932, 12079350, 14578449, 14718166, 16622419, 18571423 and 25 more]; H4C11 (IntAct/DIP/BioGRID) [PMID 8598932, 12079350, 14578449, 14718166, 16622419, 18571423 and 25 more]; H4C12 (IntAct/DIP/BioGRID) [PMID 8598932, 12079350, 14578449, 14718166, 16622419, 18571423 and 25 more]; H4C13 (IntAct/DIP/BioGRID) [PMID 8598932, 12079350, 14578449, 14718166, 16622419, 18571423 and 25 more]; H4C14 (IntAct/DIP/BioGRID) [PMID 8598932, 12079350, 14578449, 14718166, 16622419, 18571423 and 25 more]; H4C15 (IntAct/DIP/BioGRID) [PMID 8598932, 12079350, 14578449, 14718166, 16622419, 18571423 and 25 more]; H4C16 (IntAct/DIP/BioGRID) [PMID 8598932, 12079350, 14578449, 14718166, 16622419, 18571423 and 25 more]; H4C2 (IntAct/DIP/BioGRID) [PMID 8598932, 12079350, 14578449, 14718166, 16622419, 18571423 and 25 more]; H4C3 (IntAct/DIP/BioGRID) [PMID 8598932, 12079350, 14578449, 14718166, 16622419, 18571423 and 25 more]; H4C4 (IntAct/DIP/BioGRID) [PMID 8598932, 12079350, 14578449, 14718166, 16622419, 18571423 and 25 more]; H4C5 (IntAct/DIP/BioGRID) [PMID 8598932, 12079350, 14578449, 14718166, 16622419, 18571423 and 25 more]; H4C6 (IntAct/DIP/BioGRID) [PMID 8598932, 12079350, 14578449, 14718166, 16622419, 18571423 and 25 more]; H4C8 (IntAct/DIP/BioGRID) [PMID 8598932, 12079350, 14578449, 14718166, 16622419, 18571423 and 25 more]; H4C9 (IntAct/DIP/BioGRID) [PMID 8598932, 12079350, 14578449, 14718166, 16622419, 18571423 and 25 more]; HADHA (IntAct/BioGRID) [PMID 29568061]; HASPIN (IntAct/BioGRID) [PMID 19918049, 21397507]; HAT1 (IntAct/DIP/BioGRID) [PMID 14718166, 19410544, 19498464, 20080577, 20504901, 24981860 and 7 more].
H3C6 interacts with HDAC1 (IntAct/BioGRID) [PMID 11850410, 24722339, 26496610, 26527279, 31874856, 36089195]; HDAC11 (IntAct/BioGRID) [PMID 23752268]; HDAC2 (BioGRID) [PMID 11850410, 12626569, 24722339, 36089195]; HDAC3 (BioGRID) [PMID 24722339]; HDAC5 (BioGRID) [PMID 24722339]; HDAC6 (BioGRID) [PMID 24722339, 35676659]; HDAC8 (BioGRID) [PMID 10926844]; HDGF (IntAct/BioGRID) [PMID 21907836, 25281560, 29568061, 36089195]; HDGFL2 (IntAct/BioGRID) [PMID 26721387, 29568061, 36089195]; HDGFL3 (BioGRID) [PMID 26912663]; HELLS (IntAct/BioGRID) [PMID 29568061, 34079125, 36089195]; HIRA (IntAct/BioGRID) [PMID 24981860, 25281560, 29568061, 33961781, 34079125, 36089195]; HIVEP1 (BioGRID) [PMID 36089195]; HLTF (BioGRID) [PMID 36089195]; HMCES (BioGRID) [PMID 33961781]; HMG20A (BioGRID) [PMID 33961781, 36089195]; HMGA1 (IntAct/BioGRID) [PMID 29568061, 34079125]; HMGA2 (IntAct/BioGRID) [PMID 25281560, 34079125]; HMGB1 (IntAct/BioGRID) [PMID 29568061, 29721183]; HMGB2 (IntAct/BioGRID) [PMID 29568061]; HMGB3 (IntAct/BioGRID) [PMID 25281560, 29568061, 36089195]; HMGN1 (BioGRID) [PMID 24981860]; HMGN2 (IntAct/BioGRID) [PMID 24981860, 29568061]; HMGN4 (IntAct/BioGRID) [PMID 25281560]; HMGXB4 (IntAct/BioGRID) [PMID 29568061, 36089195].
H3C6 interacts with HNF1B (BioGRID) [PMID 11242053]; HNRNPA1 (BioGRID) [PMID 26912663]; HNRNPA3 (IntAct/BioGRID) [PMID 29568061]; HNRNPAB (BioGRID) [PMID 26912663]; HNRNPK (BioGRID) [PMID 26527279]; HNRNPL (BioGRID) [PMID 26527279]; HOXA10 (BioGRID) [PMID 36089195]; HOXB9 (BioGRID) [PMID 36089195]; HOXD13 (BioGRID) [PMID 36089195]; HP1BP3 (IntAct/BioGRID) [PMID 29568061, 34079125, 36089195]; HPF1 (BioGRID) [PMID 28190768]; HSF1 (BioGRID) [PMID 35906200]; HSPA4 (BioGRID) [PMID 26527279]; HSPA5 (BioGRID) [PMID 26527279]; HSPA8 (BioGRID) [PMID 25330109]; HSPD1 (BioGRID) [PMID 26527279]; HTT (IntAct/BioGRID) [PMID 23275563, 32814053]; ICAM1 (BioGRID) [PMID 23463506]; IGSF8 (BioGRID) [PMID 23463506]; IK (IntAct/BioGRID) [PMID 29568061]; ILF3 (BioGRID) [PMID 26527279]; IMPDH2 (BioGRID) [PMID 34079125]; INCENP (IntAct/BioGRID) [PMID 25281560, 34079125, 36089195]; ING4 (IntAct/BioGRID) [PMID 17157298, 20053357, 20705953, 31754246, 32033221]; INO80 (IntAct) [PMID 29643506].
H3C6 interacts with INO80B (IntAct) [PMID 29643506]; INTS1 (IntAct/BioGRID) [PMID 29568061]; INTS12 (BioGRID) [PMID 36089195]; IPO4 (IntAct/BioGRID) [PMID 14718166, 19410544, 19498464, 22407294, 26527279, 28514442 and 2 more]; IPO5 (IntAct/BioGRID) [PMID 29568061, 36089195]; IPO7 (BioGRID) [PMID 36089195]; IPO9 (IntAct) [PMID 24463511]; IRF1 (BioGRID) [PMID 21740303]; ITGA4 (BioGRID) [PMID 22623428]; ITIH2 (IntAct/BioGRID) [PMID 29568061]; IWS1 (BioGRID) [PMID 33961781, 36089195]; JADE1 (BioGRID) [PMID 29382722]; JADE3 (BioGRID) [PMID 36089195]; JMJD1C (IntAct/BioGRID) [PMID 29568061, 36089195]; JMJD6 (BioGRID) [PMID 29373688]; KAT14 (BioGRID) [PMID 19103755]; KAT2A (IntAct/BioGRID) [PMID 14752096, 16287840, 18838386, 19103755, 29568061]; KAT2B (BioGRID) [PMID 10545121, 10891493, 11830591, 14752096, 15005629, 15611041 and 6 more]; KAT5 (BioGRID) [PMID 20351180, 29760279]; KAT6A (BioGRID) [PMID 11742995, 27775714]; KAT7 (BioGRID) [PMID 15963510, 29382722, 36089195]; KAT8 (BioGRID) [PMID 16227571, 19766566, 36089195]; KDELR1 (BioGRID) [PMID 36089195]; KDM1A (IntAct/DIP/BioGRID) [PMID 16079794, 16140033, 16223729, 16956976, 17529991, 20228790 and 4 more]; KDM1B (IntAct/BioGRID) [PMID 23266887, 25281560, 36089195].
H3C6 interacts with KDM2A (BioGRID) [PMID 34079125, 36089195]; KDM2B (BioGRID) [PMID 17994099, 22825849, 31218831, 31531877, 36089195]; KDM3A (BioGRID) [PMID 36089195]; KDM3B (BioGRID) [PMID 36089195]; KDM4A (IntAct/BioGRID) [PMID 16415788, 16601153, 16603238, 16732292, 34269483]; KDM4B (BioGRID) [PMID 36089195]; KDM4C (BioGRID) [PMID 16732293]; KDM5A (BioGRID) [PMID 36089195]; KDM5B (IntAct/DIP) [PMID 20228790]; KDM5C (IntAct) [PMID 17320160]; KDM5D (IntAct) [PMID 17320160]; KDM6A (BioGRID) [PMID 17713478, 34269483]; KDM6B (BioGRID) [PMID 17713478]; KDM8 (BioGRID) [PMID 24981860]; KHDRBS1 (BioGRID) [PMID 26527279]; KIAA1143 (IntAct/BioGRID) [PMID 29568061, 36089195]; KIF11 (IntAct/BioGRID) [PMID 26496610]; KIF18B (IntAct/BioGRID) [PMID 25281560, 29568061, 34079125, 36089195]; KIF20A (BioGRID) [PMID 36089195]; KIF20B (BioGRID) [PMID 34079125, 36089195]; KIF22 (IntAct/BioGRID) [PMID 25281560, 34079125, 36089195]; KIF23 (IntAct/BioGRID) [PMID 25281560, 29568061, 34079125, 36089195]; KIF2C (IntAct/BioGRID) [PMID 29568061]; KIF4A (IntAct/BioGRID) [PMID 29568061, 34079125, 36089195]; KIFAP3 (BioGRID) [PMID 20081839].
H3C6 interacts with KIFC1 (IntAct/BioGRID) [PMID 25281560, 29568061, 34079125, 36089195]; KMT2A (IntAct/BioGRID) [PMID 12453419, 16878130, 20452361, 20541251, 24235145, 24680668 and 5 more]; KMT2B (IntAct/BioGRID) [PMID 23870121, 29568061, 36089195]; KMT2C (BioGRID) [PMID 23870121]; KMT5A (IntAct/BioGRID) [PMID 24981860, 36089195]; KNOP1 (IntAct/BioGRID) [PMID 29568061, 34079125, 36089195]; KPNA1 (BioGRID) [PMID 36089195]; KPNA2 (BioGRID) [PMID 36089195]; KPNA5 (IntAct/BioGRID) [PMID 22810585, 29568061]; KRI1 (IntAct/BioGRID) [PMID 29568061]; KRR1 (IntAct/BioGRID) [PMID 29568061]; KRT10 (BioGRID) [PMID 36089195]; KRT18 (BioGRID) [PMID 26527279]; L3MBTL1 (IntAct) [PMID 16415788]; L3MBTL2 (BioGRID) [PMID 24369422, 36089195]; L3MBTL3 (IntAct/BioGRID) [PMID 29568061, 33097091]; LAMP2 (IntAct) [PMID 32814053]; LANCL2 (BioGRID) [PMID 36089195]; LARP1 (IntAct/BioGRID) [PMID 29568061]; LARP7 (IntAct/BioGRID) [PMID 29568061]; LASP1 (BioGRID) [PMID 25982273]; LBR (IntAct/BioGRID) [PMID 22052904, 29568061]; LCOR (IntAct/BioGRID) [PMID 25281560]; LCORL (BioGRID) [PMID 36089195]; LEMD3 (IntAct/BioGRID) [PMID 29568061].
H3C6 interacts with LEO1 (BioGRID) [PMID 22451921]; LIG3 (IntAct/BioGRID) [PMID 25281560, 29568061, 33961781, 34079125, 36089195]; LIMA1 (BioGRID) [PMID 26527279]; LIN28A (IntAct) [PMID 34816099]; LIN54 (BioGRID) [PMID 36089195]; LMNA (BioGRID) [PMID 25948554, 26527279, 30419336]; LNPK (BioGRID) [PMID 34079125]; LRIF1 (IntAct/BioGRID) [PMID 25281560, 36089195]; LRRC41 (BioGRID) [PMID 36089195]; LRRC59 (BioGRID) [PMID 36089195]; LRRK2 (BioGRID) [PMID 20876399]; LRWD1 (IntAct/BioGRID) [PMID 29568061, 36089195]; LTV1 (IntAct/BioGRID) [PMID 29568061]; LYAR (BioGRID) [PMID 36089195]; MACROH2A1 (BIND/IntAct/BioGRID) [PMID 16107708, 16622419, 23319141, 24981860, 25417162, 28514442 and 2 more]; MACROH2A2 (IntAct/BioGRID) [PMID 25281560, 33961781, 34079125]; MAD2L1 (BioGRID) [PMID 27198228]; MAGOHB (IntAct/BioGRID) [PMID 29568061]; MAP7D1 (IntAct/BioGRID) [PMID 29568061]; MAPRE2 (IntAct/BioGRID) [PMID 29568061]; MAT2A (BioGRID) [PMID 26527279]; MBD1 (BioGRID) [PMID 15327775]; MBD2 (BioGRID) [PMID 34079125]; MBD3 (IntAct/BioGRID) [PMID 26527279, 29568061, 33961781, 36089195]; MBD4 (BioGRID) [PMID 36089195].
H3C6 interacts with MBD5 (BioGRID) [PMID 26912663]; MCM2 (IntAct/DIP/BioGRID) [PMID 25963833, 26167883, 26527279, 28514442, 33961781]; MCM3 (IntAct/DIP/BioGRID) [PMID 26167883, 26527279, 29760279]; MCM4 (IntAct/BioGRID) [PMID 21179020, 26527279, 28514442, 33961781]; MCM5 (BioGRID) [PMID 25963833, 26527279]; MCM6 (IntAct/BioGRID) [PMID 26527279, 28514442, 33961781]; MCM7 (IntAct/BioGRID) [PMID 21179020, 26527279, 28514442, 33961781]; MDC1 (IntAct/BioGRID) [PMID 29568061, 34079125, 36089195]; MEAF6 (BioGRID) [PMID 36089195]; MECOM (BioGRID) [PMID 30462309]; MECP2 (IntAct/BioGRID) [PMID 25281560, 30102379, 34079125, 36089195]; MED1 (BioGRID) [PMID 36089195]; MED14 (IntAct/BioGRID) [PMID 29568061]; MED16 (BioGRID) [PMID 19410544]; MEN1 (IntAct/BioGRID) [PMID 17050672, 25281560, 29568061]; MEPCE (IntAct/BioGRID) [PMID 29568061]; METAP2 (BioGRID) [PMID 36089195]; METTL14 (IntAct) [PMID 29507755]; MGA (IntAct/BioGRID) [PMID 26527279, 29568061, 34079125, 36089195]; MICALL2 (BioGRID) [PMID 36307841]; MIDEAS (IntAct/BioGRID) [PMID 29568061, 36089195]; MIER1 (BioGRID) [PMID 36089195]; MIER2 (BioGRID) [PMID 36089195]; MIS12 (BioGRID) [PMID 36089195]; MIS18BP1 (BioGRID) [PMID 36089195].
H3C6 interacts with MKI67 (IntAct/BioGRID) [PMID 29568061, 34079125, 36089195]; MLH1 (BioGRID) [PMID 36089195]; MLLT1 (IntAct/BioGRID) [PMID 29568061]; MLLT3 (BioGRID) [PMID 30385749]; MLLT6 (BioGRID) [PMID 36089195]; MMS22L (IntAct/BioGRID) [PMID 26527279, 28514442, 33961781]; MOGS (IntAct/BioGRID) [PMID 29568061]; MORC2 (IntAct/BioGRID) [PMID 29568061, 32112098, 36089195]; MORC3 (IntAct/BioGRID) [PMID 25281560, 34079125, 36089195]; MORF4L2 (BioGRID) [PMID 36089195]; MOV10 (IntAct/BioGRID) [PMID 29568061]; MPG (BioGRID) [PMID 36089195]; MPHOSPH8 (IntAct/BioGRID) [PMID 20871592, 25870236, 36089195]; MRE11 (BioGRID) [PMID 26527279]; MRGBP (BioGRID) [PMID 36089195]; MRPL12 (IntAct/BioGRID) [PMID 29568061]; MRPL28 (IntAct/BioGRID) [PMID 29568061]; MRPS22 (IntAct/BioGRID) [PMID 29568061]; MRPS23 (IntAct/BioGRID) [PMID 29568061]; MRPS26 (IntAct/BioGRID) [PMID 29568061]; MRPS27 (IntAct/BioGRID) [PMID 29568061]; MRPS28 (BioGRID) [PMID 26527279]; MRPS34 (IntAct/BioGRID) [PMID 29568061]; MRPS35 (IntAct/BioGRID) [PMID 29568061]; MRPS5 (IntAct/BioGRID) [PMID 29568061].
H3C6 interacts with MRPS7 (IntAct/BioGRID) [PMID 29568061]; MRPS9 (IntAct/BioGRID) [PMID 29568061]; MSH2 (IntAct/BioGRID) [PMID 29568061, 36089195]; MSH3 (IntAct/BioGRID) [PMID 29568061, 33961781, 36089195]; MSH6 (IntAct/BioGRID) [PMID 26912663, 29568061, 36089195]; MSL1 (IntAct/BioGRID) [PMID 25281560, 36089195]; MSL3 (IntAct/BioGRID) [PMID 16227571, 25281560]; MTA1 (IntAct/BioGRID) [PMID 29568061, 33961781, 34079125]; MTA2 (BioGRID) [PMID 11850410, 26527279, 33961781, 36089195]; MTA3 (IntAct/BioGRID) [PMID 29568061, 33961781, 34079125, 36089195]; MTF2 (IntAct/BioGRID) [PMID 28869966, 36089195]; MYB (BioGRID) [PMID 29954426]; MYBBP1A (IntAct/BioGRID) [PMID 29568061]; MYC (IntAct) [PMID 21179020]; MYCBP (BioGRID) [PMID 26527279]; MYH10 (IntAct/BioGRID) [PMID 29568061]; MYH14 (IntAct/BioGRID) [PMID 29568061]; MYLK2 (IntAct/BioGRID) [PMID 31980649]; MYOD1 (BioGRID) [PMID 16858404]; MYSM1 (IntAct/BioGRID) [PMID 29568061, 36089195]; NACA (IntAct/BioGRID) [PMID 29568061]; NAP1L1 (IntAct/BioGRID) [PMID 24463511, 30902546]; NASP (IntAct/DIP/BioGRID/HPRD) [PMID 14718166, 16189514, 19410544, 19498464, 20080577, 20167597 and 13 more]; NAT10 (IntAct/BioGRID) [PMID 29568061, 36089195]; NBN (BioGRID) [PMID 21187428, 26527279].